Organism: Homo sapiens
Source: miEAA, miRWalk GO mature

microRNAs (2):
hsa-miR-100-5p, hsa-miR-193b-3p

microRNA set: GO0001514 selenocysteine incorporation
